Organism: Mus musculus
Source: Gene Ontology annotations
Aspect: biological process
Evidence codes: ISS sequence or structural similarity

Genes annotated directly (1):
- Usp17le (ubiquitin specific peptidase 17-like E): involved in, ISS

Further genes annotated to more specific terms (6):
- Stk35 (serine/threonine kinase 35)
- Pkmyt1 (protein kinase, membrane associated tyrosine/threonine 1)
- Cdc25b
- Pdik1l (PDLIM1 interacting kinase 1 like)
- Cdc25a
- Cdc25c

GO term: regulation of G2/MI transition of meiotic cell cycle
Any signaling pathway that modulates the activity of a cell cycle cyclin-dependent protein kinase to modulate the switch from G2 phase to MI phase of the meiotic cell cycle.
Identifier: GO:0110030
Parent terms: is a regulation of meiotic cell cycle phase transition; is a regulation of cell cycle G2/M phase transition
Regulates: regulates G2/MI transition of meiotic cell cycle
Child terms with annotated genes: negative regulation of G2/MI transition of meiotic cell cycle (3); positive regulation of G2/MI transition of meiotic cell cycle (3)
